# MAST1 (microtubule associated serine/threonine kinase 1)

Organism: Homo sapiens
Source: KEA3, PhosphoNetworks.rawKSI library
Content: substrates found on protein microarrays (PhosphoNetworks)

Substrates (85):
- TFDP1 (transcription factor Dp-1)
- PAGE4 (PAGE family member 4)
- NOC2L (NOC2 like nucleolar associated transcriptional repressor)
- KCNIP1 (potassium voltage-gated channel interacting protein 1)
- MAGEA2B (MAGE family member A2B)
- ZNF414 (zinc finger protein 414)
- CSRP3 (cysteine and glycine rich protein 3)
- SNRPB (small nuclear ribonucleoprotein polypeptides B and B1)
- CSNK1G2 (casein kinase 1 gamma 2)
- ABI2 (abl interactor 2)
- NUCLEOLIN (nucleolin multifunctional protein)
- JADE1 (jade family PHD finger 1)
- NUP133 (nucleoporin 133)
- PRIM2 (DNA primase subunit 2)
- PRDM1 (PR/SET domain 1)
- DAZAP1 (DAZ associated protein 1)
- DRAM1 (DNA damage regulated autophagy modulator 1)
- CAMKK1 (calcium/calmodulin dependent protein kinase kinase 1)
- RPA2 (replication protein A2)
- MTA1 (metastasis associated 1)
- NCBP2 (nuclear cap binding protein subunit 2)
- GRK5 (G protein-coupled receptor kinase 5)
- NELFB (negative elongation factor complex member B)
- FOXP4 (forkhead box P4)
- MBNL3 (muscleblind like splicing regulator 3)
- ASAP3 (ArfGAP with SH3 domain, ankyrin repeat and PH domain 3)
- MIS18BP1 (MIS18 binding protein 1)
- TEAD3 (TEA domain transcription factor 3)
- SSBP4 (single stranded DNA binding protein 4)
- HOXC6 (homeobox C6)
- PPP1R13L (protein phosphatase 1 regulatory subunit 13 like)
- GADD45A (growth arrest and DNA damage inducible alpha)
- FEV (FEV transcription factor, ETS family member)
- BPNT1 (3'(2'), 5'-bisphosphate nucleotidase 1)
- PDS5A (PDS5 cohesin associated factor A)
- EIF2AK2 (eukaryotic translation initiation factor 2 alpha kinase 2)
- CXXC1 (CXXC finger protein 1)
- NELFA (negative elongation factor complex member A)
- NEUROD1 (neuronal differentiation 1)
- RXRG (retinoid X receptor gamma)
- GPBP1L1 (GC-rich promoter binding protein 1 like 1)
- PBX2 (PBX homeobox 2)
- ERAL1 (Era like 12S mitochondrial rRNA chaperone 1)
- CSTF2T (cleavage stimulation factor subunit 2 tau variant)
- SOX30 (SRY-box transcription factor 30)
- CHEK2 (checkpoint kinase 2)
- PHB2 (prohibitin 2)
- MDM4 (MDM4 regulator of p53)
- HLCS (holocarboxylase synthetase)
- ZNF20 (zinc finger protein 20)
- MYRF (myelin regulatory factor)
- ETV7 (ETS variant transcription factor 7)
- RBM46 (RNA binding motif protein 46)
- NRIP2 (nuclear receptor interacting protein 2)
- CSDE1 (cold shock domain containing E1)
- OTUD7B (OTU deubiquitinase 7B)
- ERCC6L (ERCC excision repair 6 like DNA helicase)
- CAMK1D (calcium/calmodulin dependent protein kinase ID)
- ARHGAP20 (Rho GTPase activating protein 20)
- NFATC4 (nuclear factor of activated T cells 4)
- ORC1 (origin recognition complex subunit 1)
- POP7 (POP7 ribonuclease P/MRP subunit)
- CAMK2A (calcium/calmodulin dependent protein kinase II alpha)
- MAP4K5 (mitogen-activated protein kinase kinase kinase kinase 5)
- HSFX1 (heat shock transcription factor family, X-linked 1)
- SOX10 (SRY-box transcription factor 10)
- NUP107 (nucleoporin 107)
- SNAI1 (snail family transcriptional repressor 1)
- PRKACA (protein kinase cAMP-activated catalytic subunit alpha)
- CHIC2 (cysteine rich hydrophobic domain 2)
- WDR45B (WD repeat domain 45B)
- TAF6 (TATA-box binding protein associated factor 6)
- ZHX1 (zinc fingers and homeoboxes 1)
- CTTN (cortactin)
- MDFI (MyoD family inhibitor)
- VAMP4 (vesicle associated membrane protein 4)
- VHL (von Hippel-Lindau tumor suppressor)
- BCL3 (BCL3 transcription coactivator)
- SSBP3 (single stranded DNA binding protein 3)
- CSAG2 (CSAG family member 2)
- ZIC4 (Zic family zinc finger 4)
- NOL7 (nucleolar protein 7)
- EIF4A3 (eukaryotic translation initiation factor 4A3)
- FGR (FGR proto-oncogene, Src family tyrosine kinase)
- EIF4B (eukaryotic translation initiation factor 4B)
